Organism: Rattus norvegicus
Source: Gene Ontology annotations
Aspect: molecular function
Evidence codes: IDA direct assay; IEA electronic annotation; ISO sequence orthology; ISS sequence or structural similarity

Genes annotated directly (5):
- Ak9: enables, ISO
- Cmpk1: enables, IDA PMID:192455; IEA
- Ak4: enables, ISS; IEA; ISO
- Ak8: enables, IEA; ISO
- Ak7: enables, ISO

GO term: CMP kinase activity
Catalysis of the reaction: ATP + CMP = ADP + CDP.
Identifier: GO:0036430
Parent terms: is a nucleoside monophosphate kinase activity
